# PMC10103953-media-9.xlsx-down-gene

Organism: Homo sapiens
Source: Enrichr library Rummagene signatures
Set type: gene sets mined from supplementary tables of open-access papers
Resource: https://rummagene.com/

Labelled down (183):
AAK1, ACADSB, AGR2, AHI1, AKTIP, ALKBH7, ARF1, ARF4, ARFGAP3, ARFIP2, ARHGEF38, ARID5A, ARL1, ARL8B, ARMCX3, ASNS, ATF3, ATF4, ATXN1, BBC3, BEX1, BEX2, BICDL2, BNIP3L, BTG1,
CALCOCO2, CALR, CALU, CCPG1, CDK2AP2, CEBPG, CEP57, CHPF, COPE, CRELD2, CTAGE1, CTAGE15, CTAGE4, CTAGE6, CTAGE8, CTAGE9, DAPK3, DDIT3, DDIT4, DDX10, DDX21, DHPS, DNAJB9, DNAJC12, DNAJC3,
DST, EIF1, EPRS1, ERLEC1, ERP29, ERP44, EXPH5, FAM110B, FAM177A1, FKBP11, FKBP14, GABARAPL1, GABARAPL3, GCLM, GEM, GFPT1, GMPPB, GNL3, GOLGA2, GOLGB1, GOT1, GPT2, GTF2F2, H2AC25, H2BC5,
HERPUD1, HM13, HMGCR, HMGCS1, HMOX1, HOMER2, HOOK2, HSP90B1, HSP90B2P, HSPA13, HSPA5, IARS1, JMJD1C, JUND, KDELR2, LMAN1, LRRC59, LZTFL1, MANF, MAP1LC3B, MAP1LC3B2, MIA2, MOK, MT-ATP8, MT-ND4L,
MT-ND5, MT1X, MT2A, MTHFD2, N4BP2L2, NANS, NARS1, NIBAN1, NOP53, NRBF2, NUCB2, NUPR1, OSBP, OSER1, OSTC, P4HB, PDIA3, PDIA5, PDIA6, PGM3, PGRMC2, PHGDH, PIERCE1, PJA2, PLCG2,
PMAIP1, PMM2, PNPLA8, PNRC1, PPIB, PSAP, RAB18, RAB9A, RB1CC1, RHOQ, RIPK2, RPL3, RRBP1, RSL24D1, RSRP1, SC5D, SCFD1, SDF2L1, SEC31A, SEC61G, SELENOK, SELENOS, SEPHS2, SERP1, SESN2,
SF3B5, SIRAL2, SLC38A2, SLC39A7, SLC3A2, SLC7A11, SLC9D1, SPCS2, SQLE, SQSTM1, SRPRA, SSR1, SSR2, SSR3, STX5, TAF1D, TAX1BP1, TCEA1, TCP11L2, TFDP2, TMED5, TMED9, TMEM258, TMF1, TPPP3,
TRAM1, TRIB3, TUBA4A, TXNRD1, UBC, UNC5B, VAV3, VEGFA

Study: PMC10103953
